Z disc
Canis lupus familiaris, Gene Ontology annotations

Platelike region of a muscle sarcomere to which the plus ends of actin filaments are attached.

Identifier: GO:0030018
Synonyms: Z band; Z disk; Z line
Parent terms: is a cellular anatomical structure; part of I band
Child terms with annotated genes: titin-telethonin complex (1)
Aspect: cellular component
Evidence codes: IBA biological aspect of ancestor; IDA direct assay; IEA electronic annotation; ISS sequence or structural similarity

Genes annotated directly (3):
- DES (desmin): is active in, IBA | located in, IDA PMID:24413773; IEA; ISS
- MYPN (myopalladin): colocalizes with, IEA | located in, IEA
- PLEC (plectin): is active in, IEA

Genes annotated directly: located in, IEA (61):
A0A8I3MV57, AKAP4, ASB2, ATP2B4, BAG3, BMP10, CACNA1D, CAVIN4, CFL2, CRYAB, CSRP1, CSRP2, CTNNB1, DNAJB4, DST, FBP2, FBXL22, FBXO32, FHL2, FHL3, FHL5, FKBP1B, FRG1, GLRX3, HOMER1,
HRC, JPH1, JPH2, KCNN1, KCNN2, KCNN3, KY, LGALS7B, MYO18B, MYOT, MYOZ1, NEBL, NEXN, NOS1, PALLD, PARVA, PARVB, PDLIM3, PDLIM4, PDLIM5, PGM5, PPP1R12A, PPP1R12B, PPP2R5A, SCN1A,
SCN3B, SCN5A, SMN, SRI, SYNE2, TCAP, TRIM54, TRIM63, TTN, UNC45B, XIRP2

Genes annotated directly: is active in, IBA | located in, IEA (24):
SYNPO2L A0A8I3QB47 LDB3 CSRP3 C10orf71 SYNPO2 ACTN2 MYOZ2 CASQ2 RYR1 MYOZ3 RYR2 ITGB1BP2 DBN1 RYR3 SYNC STUB1 SYNPO PDLIM2 CASQ1 ACTN3 NRAP PDLIM1 NEB
